exocrine pancreas development
Mus musculus, Gene Ontology annotations

The process whose specific outcome is the progression of the exocrine pancreas over time, from its formation to the mature structure. The exocrine pancreas produces and store zymogens of digestive enzymes, such as chymotrypsinogen and trypsinogen in the acinar cells.

Identifier: GO:0031017
Parent terms: is a gland development; part of pancreas development; part of exocrine system development; part of digestive system development
Aspect: biological process
Evidence codes: IEA electronic annotation; IMP mutant phenotype; ISO sequence orthology; ISS sequence or structural similarity

Genes annotated directly (11):
- Cela1 (chymotrypsin-like elastase family, member 1): acts upstream of or within, IMP (results in development of pancreas) PMID:17222338
- Igf1 (insulin-like growth factor 1): acts upstream of or within, IMP (results in development of exocrine pancreas) PMID:12101187
- Igf1r (insulin-like growth factor I receptor): acts upstream of or within, IMP (results in development of pancreas) PMID:12101187
- Igf2 (insulin-like growth factor 2): acts upstream of or within, IMP (results in development of pancreas) PMID:12101187
- Insr (insulin receptor): acts upstream of or within, IMP (results in development of pancreas) PMID:12101187
- Nr5a2 (nuclear receptor subfamily 5, group A, member 2): involved in, IMP PMID:21852532; IMP PMID:29443959
- Pdx1 (pancreatic and duodenal homeobox 1): acts upstream of or within, IMP (results in development of dorsal pancreatic duct of pancreas body) PMID:16126192; IMP (results in development of ventral pancreatic duct) PMID:16126192; IMP (results in development of dorsal pancreatic duct of pancreas tail) PMID:16126192
- Ptf1a (pancreas specific transcription factor, 1a): involved in, IMP PMID:21852532; ISS; ISO; IEA
- Srp54a (signal recognition particle 54A): involved in, ISS
- Wls (wntless WNT ligand secretion mediator): involved in, IMP PMID:20614471
- Xbp1 (X-box binding protein 1): acts upstream of or within, IMP (results in development of exocrine pancreas) PMID:16362047
